Curated Gene Ontology annotations of one organism
Evidence codes: EXP inferred from experiment

extracellular region (cellular component, GO:0005576)
- P0DX37 (Polistes-mastoparan-R3): located in, EXP PMID:17142988
- P0DX35 (Polistes mastoparan-R1): located in, EXP PMID:17142988
- P0DX36 (Polistes-mastoparan-R2): located in, EXP PMID:17142988

Organism: Polistes rothneyi
